# nephrotic syndrome type 9

Organism: Danio rerio
Source: Alliance of Genome Resources disease annotations
Evidence codes: IEA electronic annotation

A familial nephrotic syndrome characterized by steroid-resistant proteinuria, hypoalbuminemia and edema with onset in the first or second decade of life that has material basis in homozygous or compound heterozygous mutation in the COQ8B gene on chromosome 19q13.

Associated genes (3):
- coq8aa (coenzyme Q8A, genome duplicate a): implicated via orthology, IEA based on COQ8 (Sce), Coq8 (Dme)
- coq8ab (coenzyme Q8A, genome duplicate b): implicated via orthology, IEA based on COQ8 (Sce), Coq8 (Dme)
- coq8b (coenzyme Q8B): implicated via orthology, IEA based on COQ8 (Sce), COQ8B (Hsa), Coq8 (Dme)

Identifier: DOID:0080391
Synonyms: ADCK4 & COQ8B-RELATED DISORDERS; COQ8B-RELATED CONDITION; NPHS9
Parent terms: is a autosomal recessive disease; is a familial nephrotic syndrome
